Organism: Rattus norvegicus
Source: Alliance of Genome Resources disease annotations
Evidence codes: IEA electronic annotation

Associated genes (1):
- Npr2 (natriuretic peptide receptor 2): implicated via orthology, IEA based on NPR2 (Hsa)

Disease: Miura type epiphyseal chondrodysplasia
A bone developmental disease characterized by tall stature, scoliosis and macrodactyly of the great toes that has material basis in heterozygous mutation in the NPR2 gene on chromosome 9p13.
Identifier: DOID:0070316
Synonyms: ECDM; Miura type of epiphyseal chondrodysplasia; tall stature-scoliosis-macrodactyly of the great toes syndrome; tall stature-scoliosis-macrodactyly of the halluces syndrome
Parent terms: is a autosomal dominant disease; is a bone development disease; is a osteochondrodysplasia
